Saccharomyces x bayanus: curated Gene Ontology annotations
Source: UniProt-GOA
Evidence codes: ISS sequence or structural similarity

ATP hydrolysis activity (molecular function, GO:0016887)
- ACT1 (Actin): enables, ISS
